type II interferon receptor binding
Canis lupus familiaris, Gene Ontology annotations

Binding to a type II interferon receptor. Type II interferon is also known as interferon-gamma.

Identifier: GO:0005133
Synonyms: interferon-gamma receptor binding
Parent terms: is a cytokine receptor binding
Aspect: molecular function
Evidence codes: IEA electronic annotation

Genes annotated directly (1):
- IFNG (interferon gamma): enables, IEA
